OR8D2 (Homo sapiens): relations recorded in curated interaction databases

OR8D2 interacts with ADGRG2 (HPRD) [PMID 15174051]; ADRA1B (HPRD) [PMID 15174051]; AGA (HPRD) [PMID 15174051]; AHSG (HPRD) [PMID 15174051]; ALB (IntAct/BioGRID/HPRD) [PMID 15174051]; AMPD3 (HPRD) [PMID 15174051]; AP1M1 (HPRD) [PMID 15174051]; AP4E1 (HPRD) [PMID 15174051]; APOA1 (HPRD) [PMID 15174051]; APOA2 (HPRD) [PMID 15174051]; APOA4 (HPRD) [PMID 15174051]; APOC1 (HPRD) [PMID 15174051]; APOC2 (HPRD) [PMID 15174051]; APOC3 (HPRD) [PMID 15174051]; APOE (HPRD) [PMID 15174051]; ATM (HPRD) [PMID 15174051]; BBC3 (HPRD) [PMID 15174051]; CABLES1 (HPRD) [PMID 15174051]; CAMTA1 (HPRD) [PMID 15174051]; CDC45 (HPRD) [PMID 15174051]; CDCP1 (HPRD) [PMID 15174051]; CEP44 (HPRD) [PMID 15174051]; CFB (HPRD) [PMID 15174051]; CFD (HPRD) [PMID 15174051]; CFH (HPRD) [PMID 15174051].
OR8D2 interacts with CHKB (HPRD) [PMID 15174051]; CLCA2 (HPRD) [PMID 15174051]; CNOT1 (HPRD) [PMID 15174051]; CRB1 (HPRD) [PMID 15174051]; CROT (HPRD) [PMID 15174051]; CST3 (HPRD) [PMID 15174051]; CTSL (HPRD) [PMID 15174051]; DCD (HPRD) [PMID 15174051]; DERL1 (HPRD) [PMID 15174051]; DGKG (HPRD) [PMID 15174051]; DICER1 (HPRD) [PMID 15174051]; DMD (HPRD) [PMID 15174051]; F2 (HPRD) [PMID 15174051]; F7 (HPRD) [PMID 15174051]; FGA (HPRD) [PMID 15174051]; FN1 (HPRD) [PMID 15174051]; GABBR1 (HPRD) [PMID 15174051]; GARIN5B (HPRD) [PMID 15174051]; GCN1 (HPRD) [PMID 15174051]; GFAP (HPRD) [PMID 15174051]; GJC2 (HPRD) [PMID 15174051]; GRAP2 (HPRD) [PMID 15174051]; GSN (HPRD) [PMID 15174051]; HP (HPRD) [PMID 15174051]; HPX (HPRD) [PMID 15174051].
OR8D2 interacts with IGDCC4 (HPRD) [PMID 15174051]; IGHG1 (IntAct/HPRD) [PMID 15174051]; IGKC (HPRD) [PMID 15174051]; ITGA2 (HPRD) [PMID 15174051]; ITGB5 (HPRD) [PMID 15174051]; ITIH1 (HPRD) [PMID 15174051]; JARID2 (HPRD) [PMID 15174051]; KCNMA1 (HPRD) [PMID 15174051]; KLK3 (HPRD) [PMID 15174051]; KRT1 (HPRD) [PMID 15174051]; KRT10 (HPRD) [PMID 15174051]; KRT13 (HPRD) [PMID 15174051]; KRT14 (HPRD) [PMID 15174051]; KRT16 (HPRD) [PMID 15174051]; KRT5 (HPRD) [PMID 15174051]; KRT6A (HPRD) [PMID 15174051]; KRT6B (HPRD) [PMID 15174051]; KRT9 (HPRD) [PMID 15174051]; LAT (HPRD) [PMID 15174051]; LDB3 (HPRD) [PMID 15174051]; MIA2 (HPRD) [PMID 15174051]; MYL4 (HPRD) [PMID 15174051]; NCOA3 (HPRD) [PMID 15174051]; NLRC4 (HPRD) [PMID 15174051]; NPHS1 (HPRD) [PMID 15174051].
OR8D2 interacts with OBSL1 (HPRD) [PMID 15174051]; OR2T6 (HPRD) [PMID 15174051]; OR3A2 (HPRD) [PMID 15174051]; PALB2 (HPRD) [PMID 15174051]; PCDH1 (HPRD) [PMID 15174051]; PCED1B (HPRD) [PMID 15174051]; PDE4B (HPRD) [PMID 15174051]; PDZRN4 (HPRD) [PMID 15174051]; PEG3 (HPRD) [PMID 15174051]; PF4V1 (HPRD) [PMID 15174051]; PLA2G4F (HPRD) [PMID 15174051]; PLAG1 (HPRD) [PMID 15174051]; POU6F2 (HPRD) [PMID 15174051]; PPBP (HPRD) [PMID 15174051]; PRG4 (HPRD) [PMID 15174051]; PRSS3 (HPRD) [PMID 15174051]; QTRT2 (HPRD) [PMID 15174051]; RANBP2 (HPRD) [PMID 15174051]; RANBP3 (HPRD) [PMID 15174051]; RESF1 (HPRD) [PMID 15174051]; RLF (HPRD) [PMID 15174051]; RYR2 (HPRD) [PMID 15174051]; SACS (HPRD) [PMID 15174051]; SCAF1 (HPRD) [PMID 15174051]; SCN5A (HPRD) [PMID 15174051].
OR8D2 interacts with SEC61B (HPRD) [PMID 15174051]; SEMA6C (HPRD) [PMID 15174051]; SERPING1 (HPRD) [PMID 15174051]; SETX (HPRD) [PMID 15174051]; SGO2 (HPRD) [PMID 15174051]; SH3BP5 (HPRD) [PMID 15174051]; SLA2 (HPRD) [PMID 15174051]; SLC1A5 (HPRD) [PMID 15174051]; SLC25A13 (HPRD) [PMID 15174051]; SLC9A8 (HPRD) [PMID 15174051]; SORBS3 (HPRD) [PMID 15174051]; SPAST (HPRD) [PMID 15174051]; SPATA31A7 (HPRD) [PMID 15174051]; ST13 (HPRD) [PMID 15174051]; THRAP3 (HPRD) [PMID 15174051]; TIAM1 (HPRD) [PMID 15174051]; TLN2 (HPRD) [PMID 15174051]; TMEM115 (HPRD) [PMID 15174051]; TRAPPC11 (HPRD) [PMID 15174051]; TSC22D1 (HPRD) [PMID 15174051]; TTN (HPRD) [PMID 15174051]; TTPAL (HPRD) [PMID 15174051]; TTR (HPRD) [PMID 15174051]; ZNF232 (HPRD) [PMID 15174051]; ZNF292 (HPRD) [PMID 15174051].